# blood (part 1 of 3)

Organism: Sus scrofa
Source: TISSUES (Jensen lab), experiments channel; confidence from 1 to 5
Aspect: BrendaTissueOBO

1: The fluid that circulates in the heart, arteries, capillaries, and veins of a vertebrate animal carrying nourishment and oxygen to and bringing away waste products from all parts of the body. 2: A comparable fluid of an invertebrate.

Genes annotated directly: confidence 0, Array (3212):
A0A286ZS34_PIG, A0A286ZW56_PIG, A0A287ALR0_PIG, A0A287B5P1_PIG, A0A287B6B5_PIG, A0A287B8J8_PIG, A0A480RQR3_PIG, A0A5G2QG23_PIG, A0A5G2QGQ9_PIG, A0A5G2QIM0_PIG, A0A5G2QZ01_PIG, A0A5G2QZE0_PIG, A0A5G2R0J5_PIG, A0A5G2R693_PIG, A0A5G2R6Z1_PIG, A0A5G2RFA1_PIG, A0A5G2RGZ8_PIG, A1BG, A1CF, AARS2, ABAT, ABCA1, ABCA3, ABCA5, ABCB1,
ABCB6, ABCC5, ABCC9, ABCD1, ABCG8, ABHD1, ABHD11, ABHD14A, ABHD15, ABHD17C, ABHD18, ABHD3, ABHD4, ABI2, ABL2, ACAA2, ACACA, ACAD10, ACAD11, ACADM, ACAT1, ACAT2, ACBD4, ACBD5, ACBD6,
ACE, ACE2, ACKR1, ACKR3, ACKR5, ACOD1, ACOT13, ACOT7, ACP3, ACRBP, ACSM5, ACSS2, ACTR5, ACTR6, ACVR1, ACYP1, ADA, ADAM11, ADAM12, ADAM22, ADAMTS15, ADAMTS19, ADAMTS6, ADAMTS8, ADAMTS9,
ADAMTSL3, ADARB1, ADAT1, ADAT2, ADCK1, ADCK2, ADCY4, ADCY5, ADCY6, ADGRA2, ADGRB2, ADGRB3, ADGRD1, ADGRF5, ADHFE1, ADI1, ADK, ADORA1, ADORA2B, ADORA3, ADPRH, ADPRM, ADPRS, ADRA1B, ADRA2A,
ADRA2B, ADRB1, ADSS2, AEN, AFDN, AFG2B, AGAP1, AGAP3, AGBL5, AGFG2, AHCYL1, AHSG, AIFM1, AIMP2, AK1, AK8, AKAP3, AKAP9, AKR1B1, AKT2, ALDH16A1, ALDH1L1, ALDH1L2, ALDH3A2, ALDH5A1,
ALDOC, ALG12, ALG14, ALG2, ALG5, ALG6, ALKBH1, ALKBH2, ALKBH4, ALKBH8, ALOX15B, AMBP, AMBRA1, AMELX, AMFR, AMIGO1, AMIGO3, AMN, AMPD3, AMT, ANAPC10, ANAPC11, ANGPTL7, ANK2, ANKH,
ANKLE1, ANKMY2, ANKRD13B, ANKRD22, ANKRD34C, ANKRD42, ANKRD46, ANKRD50, ANKS1A, ANKS3, ANKS6, ANLN, ANO9, ANTXR1, ANXA8, ANXA9, AP2S1, AP3M2, AP4B1, APBB1, APBB2, APLF, APLP1, APOA1, APOA2,
APOBR, APOM, APOO, APPL2, AQP9, ARHGAP1, ARHGAP23, ARHGAP28, ARHGAP29, ARHGAP36, ARHGEF10L, ARHGEF15, ARHGEF26, ARHGEF39, ARHGEF40, ARK2C, ARL11, ARL6IP4, ARMC8, ARMH2, ARNT2, ARRDC3, ARSG, ART1, AS3MT,
ASAH2, ASAP2, ASB15, ASB8, ASCL4, ASF1A, ASNS, ASPA, ASPH, ASPN, ATAD3A, ATF5, ATG12, ATG14, ATG16L1, ATG16L2, ATG9B, ATIC, ATL3, ATOH8, ATP10A, ATP1B1, ATP1B2, ATP23, ATP5ME,
ATP5MG, ATP5MK, ATP6V0A4, ATP6V1B1, ATP6V1D, ATP6V1F, ATR, ATRIP, AURKB, AUTS2, AVP, AVPI1, AVPR2, AXIN2, B3GAT1, B3GLCT, B3GNT5, B3GNT6, B4GALT2, B9D2, BACE1, BACE2, BAG1, BAG2, BAHD1,
BAK1, BAP1, BARD1, BATF2, BATF3, BAX, BBS12, BCAP29, BCAP31, BCCIP, BCDIN3D, BCKDHB, BCL10, BCL2A1, BCL2L14, BCL2L15, BCL6B, BDH2, BDKRB2, BEST1, BET1, BHLHA15, BHLHA9, BICC1, BICRA,
BIVM, BLM, BLMH, BLOC1S5, BLTP2, BLTP3B, BLVRA, BLVRB, BMP6, BMX, BNC2, BNIP1, BNIP5, BOD1, BOK, BOLA1, BOLA3, BORCS5, BPHL, BPIFA1, BPIFB2, BRAT1, BRINP2, BRMS1L, BSPRY,
BST1, BTBD17, BUB1B, BUD23, BUD31, BZW2, C11orf1, C11orf54, C12H17orf75, C12orf10, C12orf49, C12orf65, C12orf66, C14H22orf15, C14H8orf74, C14orf119, C14orf93, C15H2orf69, C17orf80, C19orf12, C19orf54, C1GALT1, C1H15orf61, C1orf198, C1orf210,
C1orf53, C1orf56, C1QA, C1QL3, C1QTNF1, C1RL, C20orf194, C2CD2, C2orf72, C2orf73, C3, C3H16orf96, C3H2orf42, C3orf18, C4H1orf52, C4H8orf33, C4orf33, C5AR2, C5H22orf23, C5orf15, C5orf30, C6H19orf18, C6H19orf33, C7orf50, C8G,
C8orf37, C9orf131, C9orf152, CA10, CA11, CA9, CABCOCO1, CABLES2, CACHD1, CACNA1E, CACNA1I, CACNB2, CACNB3, CACNG5, CACNG6, CADM1, CADM3, CADM4, CALHM2, CALY, CAMK1, CAMK2N1, CAMK4, CAMSAP2, CAPRIN2,
CARD10, CARD14, CARNMT1, CARS2, CASP6, CASP8AP2, CASR, CATSPER2, CATSPERG, CAVIN2, CBFA2T3, CBLN3, CBR4, CBX2, CBY2, CC2D2A, CCDC102A, CCDC12, CCDC120, CCDC126, CCDC136, CCDC137, CCDC150, CCDC162P, CCDC17,
CCDC18, CCDC185, CCDC22, CCDC24, CCDC33, CCDC47, CCDC59, CCDC60, CCDC61, CCDC74B, CCDC81, CCDC88A, CCDC9, CCL17, CCL21, CCL24, CCL3L1, CCL8, CCN1, CCN2, CCN4, CCN5, CCNC, CCNE1, CCNE2,
CCNJ, CCNJL, CCNQ, CCR10, CCT8L2, CD244, CD248, CD276, CD2AP, CD2BP2, CD300C, CD36, CD59, CD70, CD93, CDADC1, CDC123, CDC20, CDC25A, CDC37L1, CDC40, CDC42EP4, CDC6, CDCA4, CDCP1,
CDH13, CDH16, CDH6, CDHR4, CDK11, CDK2, CDK2AP1, CDK3, CDK5R1, CDKN1A, CDKN3, CDON, CDPF1, CDR2L, CDT1, CEACAM16, CEACAM19, CEBPE, CECR2, CELA1, CELA2, CELF1, CELF6, CELSR3, CENPE,
CENPF, CENPK, CENPV, CENPW, CEP128, CEP131, CEP135, CEP170B, CEP57, CEP63, CEP76, CEP89, CEP97, CERS6, CERT1, CES3, CFAP157, CFAP184, CFAP20, CFAP44, CFAP58, CFAP65, CFAP70, CFAP97, CGREF1,
CGRRF1, CHAD, CHADL, CHCHD10, CHCHD4, CHD1L, CHDH, CHEK1, CHFR, CHIT1, CHM, CHML, CHMP1A, CHMP6, CHPF, CHRD, CHRDL1, CHRDL2, CHRNA9, CHRNB1, CHST7, CIAO3, CIAPIN1, CIB2, CIDEA,
CIDEC, CISD3, CITED4, CKAP2, CKAP2L, CLASRP, CLC, CLCC1, CLCF1, CLCN1, CLCN5, CLCN6, CLDN1, CLDN11, CLDN14, CLDN15, CLDN17, CLDN18, CLDN23, CLEC11A, CLEC12A, CLEC19A, CLEC1B, CLEC3B, CLEC5A,
CLIC2, CLIC5, CLIP4, CLMN, CLMP, CLN5, CLSPN, CLYBL, CMTM5, CMTR2, CNGA2, CNIH1, CNIH3, CNKSR3, CNNM2, CNNM4, CNOT10, CNPY2, CNTN4, CNTNAP1, CNTNAP5, CNTROB, COA4, COASY, COL13A1,
COL26A1, COL4A4, COL4A6, COL5A2, COL8A1, COL8A2, COL9A2, COLEC10, COLGALT2, COMMD2, COMMD6, COMMD8, COMTD1, COPS9, COQ8A, CORO1A, CORO2A, CORO2B, COX7A1, CPE, CPEB1, CPLANE1, CPN1, CPNE5, CPOX,
CPSF2, CPT2, CPXM2, CREB3L4, CRELD1, CRIM1, CRLS1, CRNN, CRTAC1, CRTAM, CRY1, CRYAB, CRYL1, CSF2, CSF3, CSGALNACT1, CSKMT, CSMD1, CSPG4, CSPP1, CSTF2, CTCFL, CTDSPL, CTNNA2, CTNNBIP1,
CTNNBL1, CTPS1, CTRB2, CTRL, CTTNBP2NL, CUEDC1, CUL5, CUTC, CWC15, CXCL10, CXCL12, CXCR3, CXXC5, CYB561, CYB561D1, CYB5A, CYB5D2, CYB5R1, CYB5R3, CYB5R4, CYP11A1, CYP2B6B, CYP2J34, CYP2W1, CYP4A24,
CYP51A1, CYREN, CYSLTR1, CYSLTR2, CYSRT1, CZIB, DAB1, DAB2, DAB2IP, DACH1, DACT1, DAGLB, DAP3, DARS1, DARS2, DAXX, DBF4, DBH, DBNDD1, DCAF10, DCAF13, DCLRE1A, DCLRE1B, DCLRE1C, DCTN2,
DCTN3, DCUN1D4, DCX, DDN, DDRGK1, DDX11, DDX20, DDX23, DDX24, DDX31, DDX47, DDX51, DDX56, DECR1, DECR2, DENND2C, DENR, DES, DFFA, DFFB, DGAT1, DGKZ, DGUOK, DHCR7, DHRS1,
DHRS4, DHRS7, DHX29, DHX36, DHX38, DHX40, DHX57, DIAPH3, DIO2, DIO3, DIPK2B, DIS3, DIS3L, DISP2, DISP3, DKK2, DLD, DLEU7, DLGAP2, DLGAP5, DLX1, DMPK, DMRTA2, DMRTB1, DMXL1,
DNAAF2, DNAAF5, DNAAF8, DNAH10, DNAH12, DNAH9, DNAJA4, DNAJB14, DNAJB4, DNAJB5, DNAJB9, DNAJC15, DNAJC16, DNAJC17, DNAJC18, DNAJC2, DNAJC21, DNAJC27, DNAJC9, DNASE1, DNPEP, DNTTIP1, DOCK1, DOCK3, DOK7,
DOLPP1, DOP1B, DPF1, DPF3, DPH1, DPH5, DPH6, DPP3, DPY19L3, DRC2, DRD2, DRG1, DSCAM, DSPP, DSTYK, DTL, DTWD1, DTX1, DUOX2, DUS1L, DUSP10, DUSP13B, DUSP3, DUSP4, DVL1,
DYNC1I2, DYNLT3, E2F1, E2F6, E2F7, E4F1, EARS2, EBP, ECD, ECHDC1, ECHDC2, ECHDC3, ECHS1, EDA, EDAR, EDARADD, EDEM2, EDN1, EED, EEF2K, EEF2KMT, EEIG2, EFHD1, EFNA5, EFNB2,
EFR3B, EFS, EGFL7, EGFR, EGR3, EHBP1, EHHADH, EIF2B3, EIF2D, EIF3M, EIF4E2, EIPR1, ELAC1, ELAVL3, ELL2, ELMOD3, ELP5, EMC10, EMC2, EMC9, EME1, EMID1, EMILIN1, EMILIN3, EML2,
EML3, EMP2, EMX2, ENAH, ENDOV, ENGASE, ENHO, ENO4, ENOSF1, ENOX2, ENTPD5, ENTR1, ENTREP2, ENTREP3, EOMES, EPB41L4B, EPDR1, EPHA4, EPHA5, EPHA8, EPHB2, EPHB3, EPHB6, EPHX1, EPHX2,
EPHX3, EPS8, ERBB4, ERCC4, ERCC6, ERCC6L2, ERCC8, ERH, ERI2, ERICH1, ERMAP, ERMARD, ERO1B, ESAM, ESCO2-2, ESPNL, ESRRB, ETFA, ETFB, ETFDH, ETFRF1, ETV7, EVI2A, EVI5, EVI5L,
EVX1, EXO1, EXOC3L2, EXOC3L4, EXOC6B, EXOG, EXOSC1, EXOSC2, EXOSC3, EYA1, F1RF63_PIG, F1RHI4_PIG, F1RI37_PIG, F1RWE6_PIG, F1RXJ3_PIG, F1RYH2_PIG, F1S501_PIG, F1S6W1_PIG, F1S975_PIG, F1S987_PIG, F1S9H7_PIG, F1SF13_PIG, F1SFT7_PIG, F1SMH2_PIG, F1SSN1_PIG,
F1SUX2_PIG, FA2H, FAABTP, FAM110A, FAM110B, FAM114A2, FAM131C, FAM13C, FAM149A, FAM149B1, FAM170B, FAM171A2, FAM174B, FAM178B, FAM181B, FAM185A, FAM209B, FAM20C, FAM219B, FAM221B, FAM234A, FAM234B, FAM3A, FAM3B, FAM53C,
FAM78A, FAM78B, FANCE, FANCG, FANCM, FARP1, FASTK, FASTKD3, FAT3, FAXDC2, FBLL1, FBLN2, FBN1, FBXL6, FBXO22, FBXO24, FBXO3, FBXO31, FBXO4, FBXO40, FBXO41, FBXO5, FBXO6, FCAMR, FCER1A,
FCGBP, FCRL6, FDPS, FDXACB1, FEM1C, FEN1, FEZ2, FFAR1, FFAR4, FGD2, FGD5, FGD6, FGF21, FGF23, FGF8, FGFR1, FGG, FGGY, FHDC1, FHIP2B, FHOD3, FIGLA, FIS1, FITM1, FITM2,
FIZ1, FJX1, FKBP10, FKBP4, FKBPL, FKRP, FLAD1, FLT3, FLYWCH1, FMN2, FMO5, FNDC4, FNTB, FOXA2, FOXA3, FOXB1, FOXD4, FOXF2, FOXI1, FOXI2, FOXL1, FOXM1, FOXP2, FOXRED2, FRG1,
FRMD1, FRMD4B, FRMD8, FRMPD2, FRMPD4, FRS3, FSCN1, FTCD, FTH1, FUBP3, FUCA2, FXN, FXR2, FXYD2, FXYD7, FZD10, FZD7, G2E3, GABPB1, GABPB2, GADD45G, GALE, GALM, GALNT11, GALNT16,
GALNT9, GALP, GAR1, GAREM2, GARIN1A, GARS1, GAS2L3, GAS6, GASK1A, GATA2, GATA4, GATA5, GATAD1, GATM, GBE1, GBP1, GCA, GCC1, GCC2, GCKR, GCLC, GCLM, GCSAM, GDAP1L1, GDF9,
GDPD2, GDPD5, GEMIN2, GEMIN8, GEN1, GET1, GFAP, GFER, GFI1, GFM1, GFOD1, GFRA4, GGACT, GGH, GGT5, GHDC, GIMAP2, GINS2, GJB1, GJD4, GLA, GLE1, GLI1, GLI2, GLI4,
GLMN, GLO1, GLRX3, GLTPD2, GMNN, GMPS, GNB1L, GNB3, GNB5, GNL1, GNL3, GNPAT, GNPDA2, GNRHR2, GOLGA2, GOLGA5, GOLGB1, GOLT1B, GON7, GOPC, GORAB, GOT1, GP1BA, GP2, GP5,
GPAM, GPAT3, GPATCH1, GPATCH3, GPATCH4, GPC1, GPC6, GPD1, GPD1L, GPER1, GPKOW, GPN1, GPR108, GPR153, GPR173, GPR19, GPR37, GPR37L1, GPR68, GPR82, GPR83, GPRASP3, GPRC5C, GPT, GPX2,
GRAMD2A, GRAP, GRB10, GREB1L, GREM2, GRHL2, GRHL3, GRHPR, GRIK3, GRIK5, GRIP2, GRK4, GRK7, GRP, GRPR, GRTP1, GSDMD, GSPT2, GSTCD, GSTK1, GSTO1, GSTZ1, GTF2H2C, GTF2H3, GTF3A,
GTF3C3, GTF3C6, GTPBP10, GTSF1, GUCY1A1, GUCY2D, GUF1, GXYLT2, GZMA-2, GZMM, H2AC1, HABP4, HACL1, HAND1, HAS1, HAT1, HAUS5, HAUS7, HAVCR1, HAX1, HBE1, HCRT, HDAC10, HDAC8, HDDC2,
HDGFL1, HEATR6, HELQ, HENMT1, HEPACAM2, HEPH, HES3, HES6, HEYL, HGF, HHIPL1, HIBADH, HIBCH, HIGD1A, HIPK3, HIRIP3, HJURP, HLF, HLX, HMGA2, HMGCL, HMGN3, HMX1, HMX2, HMX3,
HNF1A, HNF1B, HNRNPLL, HOMER2, HOXA13, HOXA4, HOXB1, HOXB2, HOXB3, HOXB4, HOXB5, HOXB6, HOXB8, HOXC13, HOXD3, HOXD4, HPS4, HPS5, HPSE2, HR, HROB, HS3ST3A1, HS6ST3, HSD11B1, HSD11B2,
HSD17B1, HSD17B7, HSD3B1, HSDL1, HSDL2, HSF2, HSF2BP, HSPA12A, HSPA14, HSPB8, HSPB9, HSPBP1, HTR3A, HYKK, HYPK, I3L9Z6_PIG, I3LA07_PIG, I3LAX9_PIG, I3LLG5_PIG, I3LQ36_PIG, ICA1L, ID3, ID4, IER3IP1, IFFO2,
IFRD2, IFT122, IFT43, IFT88, IGF2BP1, IGFALS, IGFBP2, IGFBP4, IGFBP6, IGFBP7, IGSF1, IGSF8, IGSF9, IGSF9B, IHH, IL12A, IL12RB1, IL12RB2, IL15, IL15RA, IL16, IL17RC, IL17RD, IL18, IL18BP,
IL1B2, IL1R1, IL21R, IL22RA1, IL25, IL5RA, IL9R, ILF3, IMMP2L, IMP3, IMPA1, IMPDH1, ING1, ING2, INHBA, INKA2, INMT, INO80B, INO80E, INPP1, INPP5J, INS, INSYN2A, INTS10, INTS11,
INTS13, INTS2, INTS5, IPO4, IPO8, IQSEC3, IRF2BP1, IRGQ, ISCA2, ISG20, ISM2, ISOC2, ISX, ITFG2, ITGA6, ITGA9, ITGAE, ITGAV, ITGB1BP2, ITGBL1, ITIH2, ITIH4, ITIH5, IVL, IYD,
IZUMO1, IZUMO1R, IZUMO2, JADE1, JADE3, JAG2, JAM2, JAM3, JCAD, JMJD7, JMY, JPH2, K7GLM8_PIG, KASH5, KATNB1, KAZALD1, KBTBD3, KCNB1, KCNC4, KCND2, KCND3, KCNG1, KCNG2, KCNG4, KCNH2,
KCNIP1, KCNJ11, KCNJ14, KCNJ3, KCNJ8, KCNK15, KCNK17, KCNK6, KCNMB3, KCNT1, KCTD11, KCTD17, KCTD3, KCTD7, KCTD9, KEL, KHDRBS3, KHK, KHSRP, KIAA0586, KIAA0754, KIAA1143, KIAA1958, KIAA2012, KIF14,
KIF15, KIF17, KIF18B, KIF1A, KIF1C, KIF20B, KIF24, KIF2C, KIF3B, KIF4A, KIFAP3, KIFC1, KIFC3, KIRREL3, KLC4, KLF1, KLF9, KLHDC4, KLHDC7A, KLHDC8A, KLHL1, KLHL12, KLHL14, KLHL20, KLHL21,
KLHL29, KLHL32, KLHL33, KLHL35, KLHL8, KLK1, KLRK1, KMT5A, KMT5B, KNDC1, KPNA5, KPNA7, KRIT1, KRT10, KRT15, KRT18, KRT25, KRT72, KRT75, KRT8, KRT82, KRTCAP3, KTN1, KY, L1CAM,
L2HGDH, LACC1, LACTB, LAMA2-2, LAMA4, LAMC1, LAMC3, LANCL1, LAPTM4B, LARS2, LBP, LCMT2, LCN2, LCN6, LCORL, LDB3, LDLRAD1, LDLRAD2, LDLRAD3, LEPROT, LEPROTL1, LETM1, LETM2, LGALS4, LGI3,
LGI4, LHFPL1, LHFPL7, LHX2, LHX4, LIAS, LIF, LIG1, LIG4, LIMA1, LIN7B, LINGO1, LINS1, LIPT2, LIX1, LLPH, LMBRD1, LMF2, LMO3, LMO7, LMTK1, LMX1B, LNPK, LNX2, LOC100152206,
LOC100152428, LOC100152878, LOC100153093, LOC100153366, LOC100153925, LOC100155138, LOC100157391, LOC100510975, LOC100511937, LOC100512174, LOC100512926, LOC100513259, LOC100513362, LOC100513889, LOC100514282, LOC100514860, LOC100514909, LOC100515166, LOC100515554, LOC100516001, LOC100516084, LOC100516631, LOC100517649, LOC100518330, LOC100520491,
LOC100520991, LOC100521743, LOC100521825, LOC100523624, LOC100524737, LOC100524873, LOC100620532, LOC100622415, LOC100622424, LOC100623255, LOC100624149, LOC100625662, LOC100626604, LOC100737113, LOC100737265, LOC100737912, LOC100738739, LOC100739490, LOC100739719, LOC102158088, LOC102158679, LOC102164650, LOC102165484, LOC106505000, LOC106510284,
LOC110255217, LOC110255326, LOC110255769, LOC110257935, LOC110258642, LOC110259001, LOC110259162, LOXL2, LOXL4, LPAR3, LPAR4, LRATD2, LRFN2, LRFN3, LRIF1, LRIG3, LRIT1, LRP11, LRP2, LRP6, LRP8, LRRC1, LRRC24, LRRC32, LRRC38,
LRRC4, LRRC43, LRRC51, LRRC57, LRRC63, LRRC73, LRRC75B, LRRCC1, LRRFIP2, LRRN2, LRRTM3, LRSAM1, LSM11, LSM14B, LSM3, LTBP1, LTBP2, LTBR, LTV1, LY6H, LYAR, LYPD1, LYPLA2, LYSMD1, LYSMD4,
LZTFL1, MAB21L4, MACO1, MAD2L1, MAFF, MAFK, MAGEB18, MAGI2, MAGOHB, MAIP1, MAMDC4, MAN2C1, MANF, MAP1B, MAP1LC3A, MAP2, MAP2K5, MAP2K6, MAP3K13, MAP3K21, MAP4K3, MAP6, MAPK10, MARCHF1, MARCHF8,
MARK4, MARVELD3, MAST2, MAST4, MATN1, MATN4, MBD1, MC3R, MCCD1, MCEE, MCHR1, MCM10, MCM3, MCM9, MCPH1, MCRIP2, MCTS1, MCUB, MDFI, MDFIC, MECOM, MED18, MED7, MEGF11, MEOX1,
MEOX2, MERTK, MESP1, METAP1D, METRN, METRNL, METTL1, METTL13, METTL14, METTL21A, METTL22, METTL2A, METTL4, METTL5, METTL6, MFAP2, MFGE8, MGAT2, MGAT3, MGAT5B, MGME1, MGST3, MIB2, MICALL2, MIGA2,
MINDY3, MINDY4, MIR106A, MIR107, MIR1285, MIR146B, MIR187, MIR196A-2, MIR205, MIR21, MIR214, MIR218-1, MIR222, MIR23B, MIR2411, MIR30D, MIR34A, MIR411, MIR429, MIR484, MIR500, MIR504, MIR551A, MIR652, MIR9-1,
MIR95, MIR99B, MIRLET7A-1, MIRLET7I, MITD1, MLN, MLX, MMAB, MMGT1, MMP15, MMP16, MMP2, MMP24, MMUT, MN1, MNMIP1, MNX1, MOB3C, MOB4, MOCS1, MOCS3, MOK, MPG, MPI, MPL,
MPLKIP, MPZL3, MR1, MRAS, MRC2, MRE11, MRM3, MROH6, MRPL1, MRPL12, MRPL13, MRPL14, MRPL19, MRPL20, MRPL22, MRPL28, MRPL35, MRPL36, MRPL45, MRPL46, MRPL50, MRPS11, MRPS17, MRPS25, MRPS27,
MRPS30, MRPS31, MRPS34, MRPS35, MRPS5, MRPS6, MRPS7, MRTO4, MS4A12, MSANTD2, MSC, MSH2, MSI1, MSS51, MSX1, MT1A, MTAP, MTARC1, MTARC2, MTERF1, MTFMT, MTFP1, MTFR1, MTFR2, MTG1,
MTHFD2, MTMR11, MTMR4, MTX1, MUTYH, MVK, MYB, MYCL, MYCN, MYH1, MYH14, MYH7, MYH7B, MYL1, MYLK, MYO10, MYO18B, MYPOP, MYRIP, MYT1L, N4BP3, NADSYN1, NAF1, NAGLU, NAGPA,
NANOS1, NAPB, NAPSA, NARF, NARS2, NCAPH, NCAPH2, NCCRP1, NCKAP5, NCKIPSD, NCLN, NCR2, NDC1, NDE1, NDP, NDUFA10, NDUFA5, NDUFA6, NDUFA8, NDUFAF1, NDUFAF3, NDUFAF7, NDUFB1, NDUFB11, NDUFB4,
NDUFB5, NDUFB6, NDUFB9, NDUFS1, NDUFS5, NDUFS6, NECTIN1, NEDD8, NEFH, NEFM, NEIL3, NEK1, NEK3, NEK4, NEK6, NEK8, NELFB, NENF, NEU1, NEU3, NEURL1B, NEURL4, NFATC3, NFE2L3, NFIB,
NFKBID, NFRKB, NFXL1, NFYA, NGB, NGDN, NGFR, NHLH2, NHSL1, NHSL3, NIBAN2, NICOL1, NIM1K, NIT2, NKIRAS2, NKX1-2, NKX2-1, NKX2-3, NKX2-4, NKX2-5, NKX2-8, NKX6-1, NLE1, NLN, NLRX1,
NME2, NME3, NME7, NMRAL1, NNAT, NOAZFP, NOB1, NOC4L, NOCT, NOL10, NOL8, NOLC1, NOP2, NOPCHAP1, NOVA1, NOXA1, NPAS2, NPAS3, NPAT, NPLOC4, NPM3, NPR2, NPSR1, NPTXR, NQO2,
NR0B1, NR2C2AP, NR2F1, NR2F2, NR4A1, NR4A2, NR5A1, NR5A2, NRAP, NRDE2, NRIP1, NRIP2, NRIP3, NRL, NRXN2, NSMCE4A, NSRP1, NSUN3, NSUN5, NSUN6, NT5DC3, NT5E, NT5M, NTAQ1, NTF4,
NTHL1, NTMT1, NTNG1, NTPCR, NTRK3, NUAK1, NUB1, NUBP2, NUDC, NUDCD3, NUDT1, NUDT13, NUDT17, NUDT18, NUDT19, NUDT5, NUFIP1, NUGGC, NUP35, NUP42, NUP93, NXT1, OASL, OAT, OAZ2,
OBP2B, OCRL, ODAD4, ODF2L, ODR4, OGFOD3, OLFML2A, OLFML3, OLIG1, OMA1, ONECUT2, OPHN1, OPRK1, OR13G1, OR5C1, OR6V1, ORC1, ORC5, ORC6, ORMDL1, OSBP2, OSBPL10, OSBPL1A, OSGEP, OSGEPL1,
OSGIN2, OSMR, OTOP2, OTOP3, OTOS, OTUB2, OXCT1, OXNAD1, OXSM, OXTR, P2RX1, P2RX6, P2RY6, P3H1, P3H3, P4HTM, PADI2, PADI3, PAEP, PAK1IP1, PAK3, PAK6, PALB2, PANK1, PANX1,
PAOX, PAPSS2, PAQR4, PAQR6, PARD6B, PARD6G, PARPBP, PARS2, PARVA, PASK, PATL1, PAX4, PCBD1, PCCA, PCDH1, PCDH17, PCDH19, PCDH7, PCED1A, PCGF1, PCGF3, PCGF6, PCK2, PCM1, PCNP,
PCSK2, PCSK4, PCSK9, PCTPA, PCYOX1L, PCYT1B, PDE10A, PDE1C, PDE5A, PDE7B, PDGFA, PDGFD, PDGFRA, PDIA2, PDIA5, PDIK1L, PDK2, PDP2, PDPN, PDYN, PDZD11, PDZRN3, PEAR1, PEBP4, PELP1,
PER1, PERM1, PERP, PEX11A, PEX12, PEX13, PEX14, PEX2, PFDN2, PFDN5, PFDN6, PFKFB1, PGAM2, PGRMC1, PHACTR1, PHF10, PHF14, PHF7, PHGDH, PHKB, PHKG2, PHLDA1, PHLPP1, PHLPP2, PHOSPHO1,
PHTF1, PHYHD1, PHYHIP, PHYKPL, PI16, PIANP, PIBF1, PICK1, PIDD1, PIF1, PIGQ, PIGX, PIGZ, PIK3R4, PIK3R6, PIN1, PIP4K2C, PITX2, PITX3, PJA1, PKD1, PKD2L1, PKLR, PKMYT1, PKNOX2,
PKP1, PLA1A, PLA2G1B, PLA2G4A, PLA2G6, PLA2G7, PLA2R1, PLAA, PLAAT3, PLAG1, PLB1, PLCB1, PLCB4, PLCD1, PLCD4, PLCH2, PLCL1, PLCL2, PLD1, PLD2, PLEKHA6, PLEKHB1, PLEKHG5, PLEKHS1, PLIN2,
PLIN4, PLOD1, PLPP2, PLPP3, PLPP6, PLPP7, PLS3, PLXDC1, PLXNB1, PMM1, PMPCB, PNO1, PNPLA1, PNPLA8, PODXL, POFUT1, POFUT2, POLB, POLD1, POLDIP2, POLE, POLE3, POLG, POLL, POLM,
POLR1B, POLR1E, POLR1F, POLR2H, POLR2I, POLR2J, POLR3B, POLR3E, POLR3F, POMT1, POP1, POP4, POPDC3, POU3F4, POU6F2, PPARGC1A, PPAT, PPEF1, PPIL1, PPIP5K1, PPL, PPM1J, PPME1, PPP1R13L, PPP1R21,
PPP1R26, PPP1R3C, PPP1R3G, PPP1R8, PPP2R2C, PPP2R5B, PPP2R5D, PPP3R1, PPP5C, PRDM12, PRDM6, PRDX4, PRELP, PREPL, PRICKLE2, PRICKLE3, PRIM1, PRIM2, PRKAG2, PRKAR1B, PRKCG, PRKCI, PRKCZ, PRKD1, PRKDC,
PRKN, PRKRA, PRLR, PRM2, PRMT7, PRMT9, PRND, PROX1, PROX2, PRPF31, PRPH, PRPSAP1, PRPSAP2, PRR14, PRR15, PRR35, PRRC2B, PRRG1, PRRG2, PRRT2, PRSS16, PRSS22, PRSS23, PRSS36, PRSS53,
PRSS56, PRSS57, PRUNE2, PSAPL1, PSD, PSD3, PSEN2, PSMA2, PSMA5, PSMC2, PSMC6, PSMD14, PSMD6, PSMD9, PSMG4, PTCD2, PTCD3, PTCH1, PTCRA, PTGER3, PTH1R, PTH2, PTH2R, PTPA, PTPN14,
PTPN23, PTPRK, PTPRO, PTPRS, PTPRU, PTRH2, PUS3, PUS7, PUS7L, PUSL1, PWP1, PWP2, PWWP3B, PXDC1, PXDN, PXYLP1, PYCR2, PYGO1, PYM1, PYROXD1, PYROXD2, QPCT, QRFP, QRFPR, QSOX1,
RAB11FIP1, RAB11FIP3, RAB11FIP5, RAB20, RAB26, RAB36, RAB38, RAB3B, RAB3IP, RAB4A, RAB4B, RAB7B, RABEP2, RABL6, RAD17, RAD18, RAD51AP1, RAD54B, RAD54L2, RAF1, RAI14, RAI2, RANBP17, RANBP6, RANGRF,
RAP1GAP, RAP1GDS1, RAPH1, RARS1, RARS2, RASD1, RASGEF1A, RASL10A, RASL11B, RASSF10, RBBP9, RBKS, RBM12B, RBM15B, RBM18, RBM23, RBM24, RBM27, RBM41, RBMS2, RBPMS, RCAN1, RCAN3, RCBTB2, RCC1L,
RCCD1, RCHY1, RCL1, RDH11, RDH14, RECQL, REEP6, RELL1, REM1, REM2, RENBP, REPIN1, REPS2, REV1, REXO1, REXO5, RFC1, RFXANK, RGCC, RGL1, RGR, RGS1, RGS6, RHAG, RHBDD3,
RHEB, RHOBTB1, RHOU, RIC8B, RIMBP2, RIMKLA, RINT1, RIPK4, RIPPLY1, RITA1, RMC1, RNASEH1, RNF113A, RNF121, RNF138, RNF141, RNF151, RNF157, RNF182, RNF19B, RNF20, RNF214, RNF222, RNF223, RNF25,
RNF6, RNF7, RNLS, ROBO4, ROM1, RP1L1, RPAP1, RPAP3, RPIA, RPL10L, RPL17-C18orf32, RPL22, RPL26L1, RPL27, RPP25L, RPP30, RPRD1A, RPRML, RPS15, RPS19, RPS23, RPS27A, RPS6KA2, RPS6KA5, RPTOR,
RRM2, RRM2B, RRN3, RRP12, RRP8, RRP9, RRS1, RSAD1, RSRC1, RTCA, RTN4IP1, RTN4RL1, RTRAF, RUFY3, RUFY4, RUMY1, RUSC1, RUSC2, RWDD1, RWDD2A, RWDD4, RYK, RYR2, S100A10, S100A14,
S100A4, S100A8, S100PBP, S1PR1, S1PR3, SACS, SAE1, SAG, SALL2, SARNP, SARS2, SART3, SASS6, SAV1, SBDS, SBK1, SBSN, SCAF1, SCAMP5, SCARA5, SCARF2, SCCPDH, SCIN, SCLT1, SCML2,
SCN2B, SCN4A, SCN5A, SCN8A, SCNN1A, SCNN1D, SCRN2, SCRN3, SCRT1, SCUBE3, SDAD1, SDC1, SDC3, SDC4, SDF2L1, SDHD, SDSL, SEC13, SEC14L2, SEC14L5, SEC31B, SEC61A2, SEC61B, SEC61G, SELENOM,
SELENOO, SELENOP, SELENOT, SEMA3B, SEMA3G, SEMA4F, SEMA4G, SEMA5A, SENP2, SEPHS1, SERINC2, SERINC4, SERPINA3-2, SERPINA5, SERPINB8, SERPIND1, SETD1A, SETD6, SEZ6L, SEZ6L2, SF3B6, SFI1, SFRP2, SFRP5, SFSWAP,
SFT2D2, SFT2D3, SFTA2, SFXN2, SGCD, SGO2, SGSM1, SGSM3, SGTB, SH2B1, SH2B2, SH2D2A, SH2D4B, SH2D6, SH2D7, SH3D19, SH3PXD2A, SH3RF1, SH3TC1, SHARPIN, SHE, SHISA2, SHISAL1, SHOX2, SHPK,
SHPRH, SHROOM2, SIAH2, SIGLEC15, SIK1, SIM1, SIRAL2, SIRT1, SIRT7, SIX2, SKA1, SKA3, SKIL, SKOR2, SLAMF1, SLAMF9, SLC10A2, SLC12A7, SLC13A4, SLC16A14, SLC16A3, SLC18A1, SLC19A2, SLC20A2, SLC22A3,
SLC24A1, SLC24A2, SLC24A3, SLC24A4, SLC25A13, SLC25A16, SLC25A17, SLC25A20, SLC25A25, SLC25A32, SLC25A34, SLC25A47, SLC26A1, SLC26A2, SLC26A5, SLC27A3, SLC27A4, SLC28A1, SLC29A4, SLC2A10, SLC2A11, SLC2A4, SLC2A5, SLC2A6, SLC2A7,
SLC30A3, SLC30A4, SLC30A8, SLC32A1, SLC33A1, SLC35A1, SLC35A3, SLC35B2, SLC35D1, SLC35D2, SLC35E2, SLC35E4, SLC35F2, SLC35F3, SLC35F5, SLC38A10, SLC3A1, SLC44A4, SLC45A1, SLC45A2, SLC46A3, SLC47A2, SLC4A1AP, SLC52A2, SLC5A6,
SLC60A2, SLC68A1, SLC6A3, SLC6A8, SLC7A8, SLC8A3, SLC9A2, SLC9B2, SLCO1A2, SLCO2B1, SLFNL1, SLITRK5, SLPI, SLX4, SMAD6, SMAD7, SMAD9, SMARCE1, SMC2, SMC5, SMCP, SMG9, SMIM19, SMO, SMOX,
SMPD3, SMPDL3A, SMS, SMUG1, SMYD1, SMYD4, SMYD5, SNAP91, SNAPC1, SNAPC3, SNPH, SNRNP35, SNRNP48, SNRPA1, SNRPC, SNRPD3, SNRPE, SNTA1, SNTB2, SNX16, SNX25, SOBP, SOCS6, SOHLH1, SORBS1,
SORBS2, SORBS3, SORCS1, SORCS2, SOST, SOWAHB, SOWAHD, SOX11, SOX21, SOX9, SP7, SP9, SPACA4, SPAG8, SPATA20, SPATA25, SPATA2L, SPATA3, SPCS1, SPCS3, SPG21, SPICE1, SPINT2, SPMI, SPNS3,
SPO11, SPOCK3, SPOUT1, SPP1, SPRED1, SPRED3, SPRTN, SPRY1, SPRYD3, SPRYD4, SPSB3, SPSB4, SPTB, SPTLC1, SRGAP1, SRP54, SRPK2, SRRD, SRXN1, SSBP3, ssc-miR-155-3p, ssc-miR-19b, ssc-miR-2366, ssc-miR-28-5p, ssc-miR-365-3p,
ssc-miR-545-3p, ssc-miR-92a, SSRP1, SSTR1, SSU72, SSX2IP, ST14, ST3GAL4, ST3GAL5, ST6GAL2, ST6GALNAC6, ST7, STAB1, STAG3, STAP1, STARD10, STARD5, STBD1, STEAP1, STING1, STIP1, STK16, STK25, STK32A, STK32C,
STK33, STMN2, STOML2, STON2, STRA8, STRIP2, STS-2, STUB1, STX12, STX18, STX1A, STX2, STX4, STX6, STXBP1, STYXL1, SUCLA2, SUGP2, SUGT1, SULF1, SULF2, SUMF1, SUMF2, SUN1, SV2A,
SVOP, SWT1, SYBU, SYCE2, SYN2, SYNC, SYNDIG1L, SYNE2, SYNE3, SYNGR3, SYNJ2, SYNRG, SYPL1, SYT11, SYT3, SYT9, SYTL1, SYTL5, TACC3, TACO1, TAF11, TAF12, TAF1A, TAF1B, TAF1C,
TAF5, TAFA3, TAGLN, TAMALIN, TAMM41, TARBP2, TARS1, TASOR2, TATDN1, TATDN3, TAX1BP3, TBC1D10B, TBC1D16, TBC1D2, TBC1D30, TBC1D31, TBC1D7, TBCB, TBCCD1, TBCE, TBX15, TBX19, TBX2, TBX3, TCAF1,
TCAP, TCEAL4, TCEANC2, TCF15, TCF21, TCF23, TCHHL1, TCHP, TCN2, TDRD1, TEAD1, TEAD3, TECPR1, TEDC2, TEFM, TELO2, TENT4A, TESK2, TEX14, TEX44, TEX9, TFAM, TFCP2L1, TFDP1, TFF2,
TFR2, TGFB2, TGFBR3, TGS1, THAP1, THAP12, THAP3, THAP4, THAP7, THAP9, THBS2, THOC7, THRB, THSD4, THSD7A, THTPA, THYN1, TICAM1, TICRR, TIE1, TIFA, TIMM21, TIMM22, TIMM29, TIMM8B,
TIPIN, TIRAP, TJAP1, TJP1, TLCD1, TLCD3B, TLDC2, TLE1, TLE2, TLL2, TLN2, TLR5, TMC1, TMED3, TMEFF2, TMEM101, TMEM102, TMEM107, TMEM116, TMEM120B, TMEM129, TMEM132B, TMEM135, TMEM139, TMEM144

Identifier: BTO:0000089
Parent terms: part of hematopoietic system
